Organism: Homo sapiens
Source: Probes & Drugs

Targets (8):
- APOBEC3G (apolipoprotein B mRNA editing enzyme catalytic subunit 3G): biochemical pActivity 4.77
- DNMT1 (DNA methyltransferase 1): biochemical pActivity 5.72
- APBA1 (amyloid beta precursor protein binding family A member 1): biochemical pActivity 4.56
- KMT2A (lysine methyltransferase 2A): biochemical pActivity 4.4
- CACNA1B (calcium voltage-gated channel subunit alpha1 B): biochemical pActivity 4.56
- ALDH1A1 (aldehyde dehydrogenase 1 family member A1): biochemical pActivity 4.42
- MCL1 (MCL1 apoptosis regulator, BCL2 family member): biochemical pActivity 5.62
- MEN1 (menin 1): biochemical pActivity 4.4

Compound: ANTHRALIN
